Organism: Mus musculus
Source: miEAA, miRTarBase mature

microRNAs (17):
mmu-miR-466i-3p mmu-miR-590-3p mmu-miR-329-3p mmu-miR-7b-5p mmu-miR-362-3p mmu-miR-149-5p mmu-let-7b-5p mmu-miR-34b-5p mmu-miR-425-5p mmu-miR-3105-5p mmu-miR-466d-5p mmu-miR-466i-5p mmu-miR-5101 mmu-miR-466l-5p mmu-miR-297a-5p mmu-miR-9-5p mmu-miR-466k

microRNA set: Kcnc1
